Organism: Drosophila melanogaster
Source: Gene Ontology annotations
Aspect: cellular component
Evidence codes: IBA biological aspect of ancestor; IEA electronic annotation; ISS sequence or structural similarity; NAS non-traceable author statement; TAS traceable author statement

Genes annotated directly (8):
- 7SLRNA:CR32864: part of, TAS PMID:6209132; IEA
- 7SLRNA:CR42652: part of, TAS PMID:6209132; IEA
- Srp14: part of, NAS PMID:15901661; IEA; IBA
- Srp19: part of, NAS PMID:15901661; IBA
- Srp54k: part of, NAS PMID:15901661; ISS; IBA; IEA
- Srp68: part of, NAS PMID:15901661; IEA; IBA
- Srp72: part of, NAS PMID:15901661; IBA; IEA
- Srp9: part of, NAS PMID:15901661; IBA

GO term: signal recognition particle, endoplasmic reticulum targeting
A ribonucleoprotein particle of 325 kDa composed of a 7S (300 nucleotide) RNA molecule and a complex of six different polypeptides. This binds both to the N-terminal signal peptide for proteins destined for the endoplasmic reticulum as they emerge from the large ribosomal subunit and also to the ribosome. This binding arrests further translation thereby preventing the proteins from being released into the cytosol. The SRP-ribosome complex then diffuses to the endoplasmic reticulum where it is bound to the signal recognition particle receptor, which allows resumption of protein synthesis and facilitates the passage of the growing polypeptide chain through the translocon. Through a process involving GTP hydrolysis, the SRP-SRP receptor complex dissociates and SRP returns to the cytosol. Of the six polypeptides of SRP the 54 kDa subunit (SRP54) is the central player. It contains an N-terminal GTPase domain and a C-terminal domain that binds directly to the signal peptide and the SRP RNA. Examples of this component are found in Mus musculus, Saccharomyces cerevisiae and Arabidopsis thaliana.
Identifier: GO:0005786
Synonyms: signal sequence receptor complex; SRP
Parent terms: is a signal recognition particle
